Factor: HLTF (helicase like transcription factor)
Species: Homo sapiens
Database: ChIP-Atlas target genes
Method: ChIP-seq peaks within 1 kb of the transcription start site, averaged over public experiments; at most 1,000 genes are listed

Genes ranked by mean peak score (1000):
GBA1, NUP214, PRAME, FABP6, PAXBP1, NUP155, PPIL2, LZTR1, SPATC1L, MOB1B, TRUB2, COQ4, TRAPPC9, ZCCHC24, ACTR3C, AJUBA, GP1BB, FAM220A, TMEM248, BRD7, STAT6, SPACA6, NDUFS3, KBTBD4, TMEM191C,
MARCHF2, UBE2I, TBX1, UBE2L3, WDR74, NDUFS7, POLR2J3, ARFGEF2, RPL26L1, C21orf58, TIMM17A, KIAA1191, ATXN7L2, GAL3ST4, SMG7, SLC35E2A, RBM8A, ANXA2, AP1G1, DNAJB12, SKIC2, NELFE, KLHL20, ZMPSTE24, ECE1,
ITGB3BP, EFCAB7, ERAP1, PTPRCAP, ZNF408, ARHGAP1, BAG6, KCNJ15, GDF11, CLPTM1, ALDH9A1, WASF2, NDUFA2, IK, NRSN2, SSBP1, NME1-NME2, NME1, TRIP4, DMAP1, P2RX6, GPR137, PIK3R3, TOP3B, THAP7,
SUPT7L, SLC4A1AP, SMN2, SMN1, SYNCRIP, SPRING1, RNFT2, H4C8, BRWD1, FZD1, CRKL, RPS26, RBBP5, ZYG11B, WASHC2C, MTIF2, TFPT, PRPF31, MAP1LC3C, DHDDS, CATSPERG, BTN2A2, POLR3B, PCBP2, ATG16L1,
COA6, ZNF165, RBM28, TRMT2A, TOMM40, RANBP1, MED15, SECISBP2L, ATAD2, NUF2, KDM5C, SP8, SEPTIN5, NOP16, HIGD2A, CCDC97, TNPO3, ZSCAN22, VILL, RTL10, MAN2A2, GNB1L, CSDE1, CCDC116, TNFSF9,
PAK1IP1, MAPK1, C6orf52, TTI2, TMEM98, DUSP10, ZNF529, KCTD9, CDCA2, ADGRG1, UBE3B, MDM4, C17orf58, BMS1, UTP3, SMAP2, EIF1AD, BANF1, RPS14, PDE4C, GCDH, RPL37, PSME3, CA11, CIMIP5,
DYNLT2B, TCAF2, GTF2H4, TMBIM6, NBPF1, GDPD3, KDM8, NOC4L, DDX51, RABEP2, HARS2, HARS1, OBSL1, LUC7L2, INHA, FMC1-LUC7L2, DGCR8, CEP85L, YJU2, NFYC, RAC1, NAGK, FNTB, CNOT6, ZNF497,
RBSN, MRPL40, HIRA, DHPS, CASC3, ANGPTL4, TMEM242, HSP90AB1, ZSCAN25, TOR1A, FKBP8, TSPOAP1, PHF19, ZNF74, COQ3, VANGL1, CFAP418, RAB5B, ETS2, ZCWPW1, SKAP2, RPLP0, MEPCE, EPS8L1, TRMO,
SMG8, SLC35A4, PRRC2B, CYB561D1, APBB3, ATP8B3, SUPV3L1, KDM3A, TBL3, SELENOH, RELT, CHCHD2, SLC25A16, INTS12, GSTCD, RNPEP, ADARB1, FAM133B, CYREN, NR1H3, MRPL27, EME1, ACP2, TOR1AIP1, RPL5,
RAB5A, FZD9, EFHB, IFNAR1, ANP32E, STX16, CASS4, UBC, TPR, SZT2, ODR4, NOL7, MED8, CMIP, ARL2, VARS1, SNRPE, TDP2, ACOT13, PAXX, KAT5, CHEK1, BRD3OS, SF3A3, MST1,
DCXR, LRIG2, SPOP, RWDD2B, SLC2A12, CWC25, CCZ1B, VTA1, TBXA2R, NMBR, POC1B-GALNT4, B3GNT8, GTF2H2C, GNAZ, CCDC59, CRYBB1, BRPF1, GTF2H2C_2, PMPCB, MAN2C1, PSMC3, ABCF1, NUFIP2, PGBD2, NEK2,
TSFM, TRIAP1, CLTCL1, MMADHC, HDAC4, COMMD1, CCT4, PNPO, CHUK, ZNF593, SDF2L1, CTCFL, C1orf232, ZBTB45, SLC25A53, ZRANB2, WDPCP, RIF1, MRTO4, MDH1, GOLGA3, EMC1, ZNF789, TGM2, NUDT13,
MRPL48, GALNT11, TOX4, TAF5, RGL2, RAB2B, PLK5, MED23, HOOK2, TSLIG2, PTP4A2, CCSER2, MRPL45, ZMYM3, SRFBP1, SH2B1, RNPS1, PIH1D2, NKAPD1, FCHSD2, CCDC124, UBN2, KXD1, ZNG1E, ZNG1C,
SPAG4, INKA2, DDX20, BCAR3, ZNF335, LRP6, NFKBIL1, ATP6V1G2, NDUFAF1, ERLEC1, ASB3, ZNF891, ZNF10, SART1, FITM2, CCRL2, MCRS1, STK40, INTS7, GSTA4, FAM234A, DTL, DDX18, CZIB, BLOC1S6,
AARS2, NOTCH2NLC, NOTCH2NLA, IL1R1, IFT38, ZFYVE19, ERFL, DNAJC17, VWA7, DHX9, UTP4, RPS8, PPP2R5B, DNAJC14, DERPC, CHTF8, SLC35E2B, GAPVD1, ZNF212, SPHK2, RPL18, PRPF40A, HIKESHI, DNAAF3, ARL6IP6,
ZNF595, TRIM69, POLDIP3, MRPL4, ASAH2B, FRA10AC1, CYP51A1, IFT56, TMEM167B, TRAF6, TMEM259, RAG1, GINS3, PRRC2A, HUS1, ACVR1, TSC22D4, WHR1, PRSS8, PMVK, MDGA1, DXO, STXBP3, CIPC, ZNF358,
ZBTB9, TEFM, PARK7, HDDC2, UFD1, CDC45, SLC25A6, PPP6R3, KLHL18, KIF9, ZNF280A, TCF3, SCAND1, NECTIN2, HEXIM1, ZNF649, DGAT2, TSC1, THOC3, LARP1, GFI1B, VPS33A, PCGF3, FAM86B1, EIF4G2,
C1QL4, TTI1, FASTKD4, SLC35F5, RPRD1B, LACTB, FOXP4, ABCA3, FOXD2, AGPAT3, GM2A, ADPRS, WASHC5, RFXANK, NSMCE2, CHFR, BORCS8, ZNF786, TAL1, GTPBP3, TMEM9B, RSRP1, PRMT2, PPFIA3, CD2BP2,
C19orf73, ARHGAP5, SLC24A1, SIRT4, MRPS23, KIF15, KIAA1143, INTS14, ZFP91, TRAPPC12, RPS7, RNF121, RAB3GAP2, LOC100133315, YJU2B, CACNB3, RIMBP3C, RIMBP3B, ADAR, SNRNP70, NUDT5, MYL6, KMT2D, DTX4, CDC123,
USP17L18, USP17L11, DCLRE1B, AP4B1, AGL, SPRED1, NADK, MIIP, FAM168A, CCAR2, CALM2, ZW10, TTC21B, MOB3A, IZUMO4, EIF3E, RBL1, ZNF180, STARD10, SFSWAP, SAYSD1, POLE4, HNRNPH1, DLAT, CDK5RAP1,
AAR2, ICMT, FMC1, DSTYK, MRPL33, ZNF561, SRCAP, SLC27A4, SCN9A, LOC730183, CSRNP2, YWHAZ, TMBIM4, DYNLT4, MEA1, KLHDC3, DGCR6L, BTBD19, VPS13B, PRRG2, NOSIP, MRPL10, LRRC46, KAT6B, TIMM8A,
SENP1, RUNX1, PFKM, MMUT, JMJD1C, CENPQ, POTEF, KLHL26, CDKL3, AP3S2, WDR70, USP35, PEAK1, PCYT1A, METTL8, KCTD21, HMG20A, EIF2D, DHX40, DCAF17, CHMP7, C19orf53, C16orf46, BDP1, SLX1B,
SLX1A, RPP40, NOL8, FAM241B, CENPP, BOLA2B, BOLA2, NFIX, LRRFIP2, GAGE2C, GAGE2B, GAGE2A, TMEM191B, SNAP29, RPAP1, PI4KA, CIZ1, MICU1, LGR6, HOXC5, H4C3, DTX2, DNAJC9, ZNF566, TTC32,
SSNA1, SEC13, PTGS1, KPTN, AURKAIP1, ANAPC2, TAP1, SUGCT, RFX1, PSMB9, PDE4A, NINJ2, MPLKIP, DBF4B, AHDC1, ADRM1, MYNN, MRPL38, MAGOH, DLGAP5, COX19, CFAP36, YIF1A, MRPS15, LTA4H,
BATF3, TUT1, TDRKH, ITSN1, CRYZL1, ATP5MC2, TRIM44, SRSF7, MIS18A, IQSEC1, HDAC1, ERBB3, CLPB, CCDC88A, ARL14EP, AGBL3, SEC24A, PLPPR2, PAFAH2, CEP192, YARS2, SLC35B4, SARNP, ORMDL2, LAMTOR5,
GON4L, GIPR, EHHADH, B4GAT1, ARAP1, ACBD6, ZSCAN26, YTHDF2, SLC35B1, PARL, BBS12, ATP2B4, AKR1C2, SS18L2, SEPSECS, SEC22C, PRICKLE4, HDAC2, FRS3, EHMT1, CABLES2, WDSUB1, RPS19, PSRC1, PSMD3,
PJA2, LUC7L, LEKR1, CUL7, CSTF2T, CCDC77, ZNF446, ZNF300, SRRM1, RHEBL1, PCIF1, HMGN4, FAM167B, EDC4, BPHL, RPS3, NCDN, MIB2, KIAA0319L, ILF2, IKZF4, FAM13A, CYB5R4, CFAP20, TSKU,
SMIM20, PTOV1, ORC4, MBD5, MAP4, INO80, FBXW2, DRC8, DDAH2, CLIC1, SCN1A, PRMT3, LAS1L, GABARAPL2, DNAJC28, CLTC, ANAPC15, ZBED5, UBE2Q1, NBN, ITM2C, FOXJ3, FBRS, EXOC2, ATAD3A,
UFSP1, RMC1, IGF2BP3, FHIP2B, DUS3L, CCDC83, UBOX5, THUMPD3, TCFL5, PRTN3, PHF8, FASTKD5, EHD1, AUNIP, SIKE1, RPL38, RPL10A, RBM18, MRRF, COL6A1, C18orf21, BCL9, ZBTB40, STX18, SRPRB,
PSMD5, KCNH2, FER, COPE, ZNF621, TTLL7, TCAF1, STAM2, SMYD5, RRM2B, NDUFAB1, GPR85, CTH, CCT2, ZCWPW2, TRIB1, SF3B6, NCAM2, H2BC26, H2AC25, FLAD1, FAM228B, DPY19L4, CENPN, AZI2,
ANKRD54, ABCF2, ZNF846, ZNF3, ZGPAT, TLE2, SRI, SEC11A, RPP38, PPP1R12C, NFE2, MVK, MTERF1, FDXACB1, FANCD2, CDK11A, CFAP68, ARFRP1, ALKBH3, YAE1, URB1, SGO1, PRPF3, NCAPH, MRM3,
MPND, KLHDC10, HSD3B7, GLOD4, EIF2AK3, DPP8, ARID5B, TP53BP1, PSMG3, PEX3, CSNK1G1, CDC6, ADAT2, XKR9, UQCRC2, PSMD6, POLG, PNMT, PLEKHA4, PKP4, PCDH1, HEMK2, MRPL1, LACTB2, SLX9,
DYRK1B, CNOT2, CEP164, CCDC148, APOBEC3D, ZKSCAN3, TMEM179B, SSU72, SNRPF, NPAT, HLA-E, GATAD1, FBXW5, EFTUD2, DDX41, DNAAF19, C8G, ATM, FYRD1, SCRN2, KLHDC8B, ARRB1, AP2B1, TIPARP, SNRPC,
ROBO3, RABGEF1, PTPN4, PTMS, MGRN1, KATNA1, HES4, GDAP1, EDC3, CMTR1, CCS, CCDC87, ZNF260, THOC1, SERINC4, POLR2C, PARD6A, OCIAD1, HYPK, GTF3C5, CEP135, CCNT1, ACD, TANGO2, SNRPD2,
SDHAF1, QPCTL, LSG1, GYPB, ARVCF, ADAM15, XPC, TADA1, SRRT, SNX8, RET, LSM3, LPIN3, KIAA2013, GNL2, EVI5, COMMD4, BMF, ZC3H6, WDR43, ULBP1, TTC31, TMED3, RPS29, MTBP,
MRPL13, LOC101927572, LANCL2, IPO13, GPSM2, FAM227B, EEF2K, DTWD1, CCDC142, ALKBH6, SEC22B, RPL7A, POTEE, MED22, DNAJB2, CDC73, ASNS, ZNF394, TBC1D22A, SNX17, SMARCD2, RARS1, N4BP1, MDN1, KLHL12,
EIF2B4, DPEP2, CYTH2, ANKRD53, TSLP, SAR1A, MRPL39, MED18, ISG20, HNRNPA0, H4C15, H4C14, ATF7-NPFF, ATF7, SYVN1, PPIG, LSM2, GABPB2, CRBN, ZNF34, SAP30BP, RRP15, RECQL5, PPP3CA, POGK,
NECAP2, LSM8, GMNN, ELOVL1, DDX39B, COA7, TRMT61B, RTL6, POLB, OGT, LENG8, INO80C, DYNC1I2, CHM, ATL3, ADGRG7, ZNF282, THRAP3, SNAP47, RMND1, PROCA1, POLR3E, P3H3, MAT2A, JMJD4,
CRTC2, COG7, DCPH1, ANKRD36, ANKMY2, ZZEF1, ZNF862, ZNF619, ZNF292, ZNF268, ZDHHC5, SMIM13, SMIM12, RERE, LEMD2, DEDD, CYB5D2, CHD4, CACTIN, ADPRHL1, ZNF23, ZC3H15, VPS72, UTP6, TOR4A,
TIGD2, RFX2, PHAX, NUP205, NAF1, MCOLN1, MAP3K5, LARS2, HYOU1, EBF1, TRAPPC4, TIPE2, TBX19, SMARCC2, SEC24C, RPS25, RPS20, RPL41, RPL36, RBM22, PINX1, LEO1, IFTAP, HEXA, EBAG9
